GO term: 17-beta-hydroxysteroid dehydrogenase (NAD+) activity
Species: Macaca mulatta
Database: Gene Ontology annotations
Description: Catalysis of the reaction: a 17-beta-hydroxysteroid + NAD+ = a 17-oxosteroid + NADH + H+.
Identifier: GO:0044594
Parent terms: is a steroid dehydrogenase activity, acting on the CH-OH group of donors, NAD or NADP as acceptor
Child terms with annotated genes: testosterone dehydrogenase (NAD+) activity (5)
Aspect: molecular function
Evidence codes: IEA electronic annotation

Genes annotated directly (1):
- HSD17B10 (hydroxysteroid 17-beta dehydrogenase 10): enables, IEA

Further genes annotated to more specific terms (4):
HSD17B6, HSD17B2, DHRS9, HSD17B8
